regulation of transcription involved in G1/S transition of mitotic cell cycle (GO:0000083)
Mus musculus, miEAA, GO Annotations indirect mature

microRNAs (44):
mmu-let-7b-5p, mmu-miR-1199-5p, mmu-miR-122-5p, mmu-miR-124-3p, mmu-miR-128-3p, mmu-miR-129-5p, mmu-miR-136-5p, mmu-miR-149-5p, mmu-miR-155-5p, mmu-miR-15a-5p, mmu-miR-17-5p, mmu-miR-181a-5p, mmu-miR-190a-5p, mmu-miR-1967, mmu-miR-1b-5p, mmu-miR-26a-5p, mmu-miR-297b-3p, mmu-miR-298-5p, mmu-miR-301b-3p, mmu-miR-30e-5p, mmu-miR-320-3p, mmu-miR-329-3p, mmu-miR-342-3p, mmu-miR-34b-5p, mmu-miR-362-3p,
mmu-miR-377-3p, mmu-miR-466a-3p, mmu-miR-466b-3p, mmu-miR-466c-3p, mmu-miR-466d-3p, mmu-miR-466e-3p, mmu-miR-466f-3p, mmu-miR-466i-3p, mmu-miR-466m-3p, mmu-miR-466o-3p, mmu-miR-466p-3p, mmu-miR-467g, mmu-miR-5101, mmu-miR-5113, mmu-miR-532-5p, mmu-miR-541-5p, mmu-miR-709, mmu-miR-717, mmu-miR-804
